alcohol dehydrogenase (nad) activity
Homo sapiens, Harmonizome dataset GO Molecular Function Annotations 2015

Catalysis of the reaction: an alcohol + NAD+ = an aldehyde or ketone + NADH + H+. (Gene Ontology, GO_0004022)

Link: http://amigo.geneontology.org/amigo/term/GO:0004022
Set type: molecular function

Genes (8):
ADH1A ADH1B ADH1C ADH4 ADH5 ADH6 ADH7 DHRS9
